Organism: Homo sapiens
Source: ChEA3 tissue library, circulatory
Content: genes co-expressed with the factor in samples of this tissue

Co-expressed genes (300):
TIMM50, KLC3, TUBA5P, EIF5A, PSMG3, ABHD11, MAP3K9, CCDC24, TRIML2, TFAP2C, SKA1, SPACA9, SHH, GNAZ, FBXO44, ZMYND10, PAX6, NFYC, GTF3C5, PLPP2, POU5F1, AUNIP, HDHD3, SPATA33, MED12L,
EBP, AARSD1, NFKBIB, PIM2, IGHMBP2, MIR1915HG, TXNL4B, RAD54L, NDUFS7, CIAO3, HOXC9, FXN, TUSC1, LPIN3, ZNHIT1, EXO5, CHTOP, KCNJ16, CMC4, TONSL, ELP6, SLC48A1, VMA12, HNF1B, CLCN2,
COPS7B, STPG1, SLC29A4, ZNF492, WDR55, E2F2, TSLIG3C, U2AF1L4, IMPA2, FANCD2, LSM14B, RUMY1, CFAP157, TIMM44, ZNF114, DSTNP2, AFMID, NR6A1, ELAPOR1, ANKRD16, TOMM22, TRIM45, HOMER2, RUMY2, POLD3,
ORC6, PTPMT1, SOCS2, DHRS11, DUSP7, UPK3BL1, TXN2, ZNRF3, RNF215, BAP1, CDK5RAP1, WNT3, HAUS5, ANKRD13D, RP11-480I12.9, SCAND3, ARPC4, NUTF2, C1orf174, PAX9, CCDC163, KCNJ14, TAPBP, PITX1, AP1M1,
EPHX4, EFCAB11, RP11-286N22.8, DLK2, SYT12, GSTZ1, FAF1, ARX, KCTD1, ZNF414, NKX3-1, MAP3K14, TTC19, LTB4R, CHRAC1, PPP2R2C, FAAP24, CEP89, SLC44A3-AS1, ARHGAP44, COX10, KLHDC7A, TMEM200C, METTL16, NOG,
ZDHHC8BP, UBE2D4, CSTF1, RND2, STK31, RANBP1, NEK8, PRR19, TOMM40, CHAF1B, CTD-2369P2.10, SPATA2, CISD3, PRRT2, TBX6, UBXN6, TRIM41, HNRNPL, POLR1G, ZSCAN5A, TMEM120B, DNAJA2, CGAS, RPL23AP87, ABC7-42418200C9.1,
WRAP53, TBXA2R, AC073055.2, GRM3, PSMC3IP, AGMAT, TMEM201, TFR2, CRIPTO3, VSIG10, ARHGEF26, FABP5P3, CORO2A, TTPA, PPIE, TCTN2, CTSW, KIF3B, AARS1P1, ABC12-47043100G14.2, ABHD17AP7, AC003958.6, AC004062.2, AC004866.1, AC005040.3,
AC005042.1, AC005176.1, AC005176.3, AC005178.1, AC005626.3, AC005741.2, AC005777.3, AC005794.1, AC006070.12, AC006133.7, AC006328.1, AC006328.9, AC006335.10, AC006390.4, AC006499.9, AC007115.3, AC007322.1, AC007322.3, AC007322.5, AC007742.3, AC007967.2, AC007967.4, AC008622.1, AC008641.1, AC008984.7,
AC009161.1, LINC03052, AC009237.6, AC009477.7, AC009480.4, AC009491.1, AC009892.2, AC009947.5, AC009969.1, AC010086.5, AC010141.1, AC010141.6, AC010141.8, AC010154.2, AC010518.2, AC010518.3, AC011233.2, AC011380.1, AC012005.2, AC012075.1, AC012363.1, AC013410.2, AC013442.1, AC015818.6, AC016734.1,
AC018696.4, AC018880.1, AC018902.1, AC019185.3, AC022210.1, AC023274.4, AC023274.6, AC024082.3, AC026449.1, AC027124.2, AC027124.3, AC053503.2, AC055866.1, AC062016.3, AC063956.1, AC063956.2, AC068287.1, AC069499.1, AC073130.2, AC073464.6, AC078974.2, AC087499.8, AC087651.1, AC090955.5, AC091069.1,
AC091304.1, AC092170.1, AC092601.1, AC092628.3, AC097463.2, AC097499.2, AC098784.1, AC103563.3, AC103563.6, AC104581.1, AC105009.1, AC106901.1, AC112719.1, AC114755.2, AC126407.1, AC127391.3, AC133104.2, AC136616.3, AC137675.1, AC138623.1, AC171558.2, ADAM20P3, AF196972.10, AF228730.5, AF238380.8,
AGPAT5P1, AL031601.4, AL049872.1, AL135842.1, AL138751.1, AL158839.1, AL162426.1, AL356135.1, AL591704.7, AL645922.1, AP000244.11, AP000350.8, AP000567.27, AP000648.3, AP000705.6, AP000859.4, AP001506.1, AP001888.1, AP006294.2, AP1B1P2, APOOP3, ARAFP1, ARAFP2, ARAFP3, ARL2BPP7

Transcription factor: DPF1 (double PHD fingers 1)
